LINC01616
Homo sapiens, Enrichr library lncHUB lncRNA Co-Expression

Set type: genes whose expression correlates most with the named gene across public RNA-seq samples
Resource: https://amp.pharm.mssm.edu/lnchub/

Genes (100):
ALKAL2 AMHR2 ANO4 AP2A1 ARHGDIG AS3MT ASB4 ASH2L ATP2B3 BORCS7-ASMT C2CD2 CA11 CALM3 CALN1 CBLN3 CCN3 CHN1 CRADD CREG2 CYB5B CYP11A1 CYP11B2 CYP17A1 CYP21A2 CYP46A1
DAND5 DBP DEFB113 DEFB114 EDA EID2B EML6 FAM43B FDX1 FDXR FGF12 FLYWCH2 GML GSTA3 INAFM1 ING2 KCNA4 KCNK3 KLHDC8B KNDC1 LONP1 MAGEE1 MAMSTR MAP3K15 MC2R
MCF2 MGARP MICU3 NAP1L2 NAPB NPTX2 NR0B1 NR1D1 NR5A1 PAK5 PDE2A PEG3 PELO PLBD2 PNMA8B PRKACA RAB3A REXO1 RIMS2 RUNDC3B SCARB1 SEMA6B SERPINA5 SHISA8 SIGLEC11
SLC12A5 SLC17A7 SLC41A3 SLC8B1 SMIM10L2A SMIM10L2B SNAP25 SNCB SOAT1 SPMIP5 SRRM3 ST8SIA5 STAR SYN1 SYN2 TAFA4 TBX3 TMEM266 TSPYL2 TUBB4A WHRN ZDHHC19 ZNF189 ZNF275 ZNF836
